Organism: Mus musculus
Source: Alliance of Genome Resources curated wild-type expression
Aspect: anatomical structure

Genes expressed here (1):
- Mki67 (antigen identified by monoclonal antibody Ki 67): (TS28, immunohistochemistry) PMID:21600198

Structure: eyelid skin
Identifier: EMAPA:37536
Parent terms: is a eyelid
